Set: MVP
Species: Homo sapiens
Database: Harmonizome dataset NURSA Protein-Protein Interactions
Description: major vault protein. This gene encodes the major component of the vault complex. Vaults are multi-subunit ribonucleoprotein structures that may be involved in nucleo-cytoplasmic transport. The encoded protein may play a role in multiple cellular processes by regulating the MAP kinase, JAK/STAT and phosphoinositide 3-kinase/Akt signaling pathways. The encoded protein also plays a role in multidrug resistance, and expression of this gene may be a prognostic marker for several types of cancer. Alternatively spliced transcript variants have been observed for this gene. [provided by RefSeq, May 2012] (NCBI Entrez Gene Database, 9961)
Link: http://www.ncbi.nlm.nih.gov/gene/9961
Set type: interacting protein
Association: protein-protein associations by co-occurrence of proteins in complexes recovered using IP-MS
Measurement: protein complex by immuno-precipitation followed by mass spectrometry

Genes (7):
- PARP4 (poly(ADP-ribose) polymerase family member 4)
- TUBA1A (tubulin alpha 1a)
- PRPH (peripherin)
- RFC1 (replication factor C subunit 1)
- BAG2 (BAG cochaperone 2)
- CDSN (corneodesmosin)
- ATP5F1B (ATP synthase F1 subunit beta)
